Organism: Homo sapiens
Source: Harmonizome dataset GO Cellular Component Annotations 2025
Set type: cellular component
Association: gene-cellular component associations from curated gene annotations
Measurement: association by literature curation

Genes (17):
POLR3B POLR2F POLR2H POLR3GL POLR1D CRCP POLR3A POLR3E POLR2E POLR2L POLR3G POLR3F POLR2K POLR3K POLR3D POLR3H POLR3C

Gene list: RNA polymerase III complex
Link: http://amigo.geneontology.org/amigo/term/GO:0005666
